# annulate lamellae

Organism: Drosophila melanogaster
Source: Gene Ontology annotations
Aspect: cellular component
Evidence codes: IDA direct assay

Stacks of endoplasmic reticulum (ER) membranes containing a high density of nuclear pores, thought to form from excess nuclear membrane components, that have been described in a number of different cells. Annulate lamellar membranes are continuous with and embedded within the ER.

Genes annotated directly (2):
- Nup358 (Nucleoporin 358kD): located in, IDA PMID:31626769
- Sec5 (Secretory 5): located in, IDA PMID:17919535

Identifier: GO:0005642
Parent terms: is a membrane; part of nuclear outer membrane-endoplasmic reticulum membrane network
